# GO0035022 positive regulation of rac protein signal transduction

Organism: Homo sapiens
Source: miEAA, miRWalk GO mature

microRNAs (25):
hsa-let-7a-5p, hsa-let-7b-5p, hsa-let-7c-5p, hsa-let-7g-5p, hsa-miR-1229-3p, hsa-miR-124-3p, hsa-miR-126-3p, hsa-miR-143-3p, hsa-miR-145-5p, hsa-miR-148b-3p, hsa-miR-155-5p, hsa-miR-181a-5p, hsa-miR-181c-5p, hsa-miR-181d-5p, hsa-miR-18a-3p, hsa-miR-193b-3p, hsa-miR-20a-5p, hsa-miR-217-5p, hsa-miR-34a-5p, hsa-miR-615-3p, hsa-miR-622, hsa-miR-877-3p, hsa-miR-93-3p, hsa-miR-96-5p, hsa-miR-98-5p
